Gene set: CLDN3
Species: Homo sapiens
Database: Harmonizome dataset Pathway Commons Protein-Protein Interactions
Description: claudin 3. Tight junctions represent one mode of cell-to-cell adhesion in epithelial or endothelial cell sheets, forming continuous seals around cells and serving as a physical barrier to prevent solutes and water from passing freely through the paracellular space. These junctions are comprised of sets of continuous networking strands in the outwardly facing cytoplasmic leaflet, with complementary grooves in the inwardly facing extracytoplasmic leaflet. The protein encoded by this intronless gene, a member of the claudin family, is an integral membrane protein and a component of tight junction strands. It is also a low-affinity receptor for Clostridium perfringens enterotoxin, and shares aa sequence similarity with a putative apoptosis-related protein found in rat. [provided by RefSeq, Jul 2008] (NCBI Entrez Gene Database, 1365)
Link: http://www.ncbi.nlm.nih.gov/gene/1365
Set type: interacting protein
Association: protein-protein associations from low-throughput or high-throughput protein-protein interaction data
Measurement: association by data aggregation

Genes (126):
- ABO (ABO, alpha 1-3-N-acetylgalactosaminyltransferase and alpha 1-3-galactosyltransferase)
- ACTB (actin beta)
- ACTG1 (actin gamma 1)
- ACTN1 (actinin alpha 1)
- ACTN4 (actinin alpha 4)
- ANXA11 (annexin A11)
- ANXA6 (annexin A6)
- AP2B1 (adaptor related protein complex 2 subunit beta 1)
- AP3D1 (adaptor related protein complex 3 subunit delta 1)
- AP3S1 (adaptor related protein complex 3 subunit sigma 1)
- APP (amyloid beta precursor protein)
- ARF1 (ARF GTPase 1)
- ARF5 (ARF GTPase 5)
- ARHGEF7 (Rho guanine nucleotide exchange factor 7)
- CAND1 (cullin associated and neddylation dissociated 1)
- CAPZA1 (capping actin protein of muscle Z-line subunit alpha 1)
- CD44 (CD44 molecule (IN blood group))
- CD46 (CD46 molecule)
- CD81 (CD81 molecule)
- CD9 (CD9 molecule)
- CDC42 (cell division cycle 42)
- CDC42BPB (CDC42 binding protein kinase beta)
- CDK1 (cyclin dependent kinase 1)
- CFL1 (cofilin 1)
- CHMP4B (charged multivesicular body protein 4B)
- CLDN1 (claudin 1)
- CLDN5 (claudin 5)
- CLTC (clathrin heavy chain)
- CNN2 (calponin 2)
- COPB1 (coat protein complex I subunit beta 1)
- COPZ1 (coat protein complex I subunit zeta 1)
- CPNE1 (copine 1)
- CSE1L (chromosome segregation 1 like)
- CSK (C-terminal Src kinase)
- DNM2 (dynamin 2)
- DYNC1LI1 (dynein cytoplasmic 1 light intermediate chain 1)
- EML4 (EMAP like 4)
- EPB41L2 (erythrocyte membrane protein band 4.1 like 2)
- EZR (ezrin)
- FEN1 (flap structure-specific endonuclease 1)
- FLNA (filamin A)
- FLNB (filamin B)
- FLNC (filamin C)
- G3BP1 (G3BP stress granule assembly factor 1)
- GET4 (guided entry of tail-anchored proteins factor 4)
- HLA-A (major histocompatibility complex, class I, A)
- HLA-B (major histocompatibility complex, class I, B)
- HNF4A (hepatocyte nuclear factor 4 alpha)
- IFIT5 (interferon induced protein with tetratricopeptide repeats 5)
- IPO7 (importin 7)
- IQGAP1 (IQ motif containing GTPase activating protein 1)
- IQGAP2 (IQ motif containing GTPase activating protein 2)
- ITGA2 (integrin subunit alpha 2)
- ITGA3 (integrin subunit alpha 3)
- ITGA6 (integrin subunit alpha 6)
- ITGB1 (integrin subunit beta 1)
- ITGB4 (integrin subunit beta 4)
- KIF5B (kinesin family member 5B)
- KPNB1 (karyopherin subunit beta 1)
- LDHA (lactate dehydrogenase A)
- LNX1 (ligand of numb-protein X 1)
- LRRC57 (leucine rich repeat containing 57)
- LRRFIP1 (LRR binding FLII interacting protein 1)
- MAGED2 (MAGE family member D2)
- MAP4 (microtubule associated protein 4)
- MARCKSL1 (MARCKS like 1)
- MSN (moesin)
- MX1 (MX dynamin like GTPase 1)
- MYH14 (myosin heavy chain 14)
- MYH9 (myosin heavy chain 9)
- MYL12A (myosin light chain 12A)
- MYL6 (myosin light chain 6)
- MYL6B (myosin light chain 6B)
- MYO1D (myosin ID)
- NAA15 (N-alpha-acetyltransferase 15, NatA auxiliary subunit)
- NACA (nascent polypeptide associated complex subunit alpha)
- PLEC (plectin)
- PLXNB2 (plexin B2)
- POM121 (POM121 transmembrane nucleoporin)
- PRKACA (protein kinase cAMP-activated catalytic subunit alpha)
- PRRC1 (proline rich coiled-coil 1)
- PTGFRN (prostaglandin F2 receptor inhibitor)
- RAB11A (RAB11A, member RAS oncogene family)
- RAB1A (RAB1A, member RAS oncogene family)
- RAB21 (RAB21, member RAS oncogene family)
- RAB5B (RAB5B, member RAS oncogene family)
- RAB5C (RAB5C, member RAS oncogene family)
- RAB7A (RAB7A, member RAS oncogene family)
- RAB8A (RAB8A, member RAS oncogene family)
- RABL6 (RAB, member RAS oncogene family like 6)
- RAC1 (Rac family small GTPase 1)
- RAC2 (Rac family small GTPase 2)
- RACK1 (receptor for activated C kinase 1)
- RALB (RAS like proto-oncogene B)
- RANGAP1 (Ran GTPase activating protein 1)
- RDX (radixin)
- RHOC (ras homolog family member C)
- RHOG (ras homolog family member G)
- RPRD1B (regulation of nuclear pre-mRNA domain containing 1B)
- SAMHD1 (SAM and HD domain containing deoxynucleoside triphosphate triphosphohydrolase 1)
- SARNP (SAP domain containing ribonucleoprotein)
- SEPTIN11 (septin 11)
- SEPTIN2 (septin 2)
- SEPTIN7 (septin 7)
- SEPTIN9 (septin 9)
- SLK (STE20 like kinase)
- SNX2 (sorting nexin 2)
- SPTAN1 (spectrin alpha, non-erythrocytic 1)
- SPTBN1 (spectrin beta, non-erythrocytic 1)
- SRP14 (signal recognition particle 14)
- SRP54 (signal recognition particle 54)
- SRP68 (signal recognition particle 68)
- SRP72 (signal recognition particle 72)
- SSRP1 (structure specific recognition protein 1)
- STX3 (syntaxin 3)
- TJP1 (tight junction protein 1)
- TPD52 (tumor protein D52)
- TRAPPC3 (trafficking protein particle complex subunit 3)
- TRIM28 (tripartite motif containing 28)
- UBC (ubiquitin C)
- VPS4B (vacuolar protein sorting 4 homolog B)
- VSNL1 (visinin like 1)
- WASHC2C (WASH complex subunit 2C)
- WASHC3 (WASH complex subunit 3)
- WASHC4 (WASH complex subunit 4)
- WNK4 (WNK lysine deficient protein kinase 4)
